Organism: Homo sapiens
Source: Enrichr library DisGeNET
Set type: genes associated with a disease
Resource: https://www.disgenet.org

Genes (67):
AHSG, ALMS1, AMACR, APOA1, BGLAP, BMP15, BMPR1B, BRD2, CGB3, CLPP, COQ2, CTDP1, CYB5A, CYP17A1, CYP19A1, DCAF17, DMRT3, FANCA, FANCC, FANCD2, FANCE, FOXL2, FSHB, FSHR, GALT,
GATA4, GNRH1, GNRHR, ITGB6, LEP, LEPR, LHB, LHCGR, LMNA, LSM6, MAP3K1, MCM8, MCM9, MGME1, NR0B1, NR5A1, PCDH10, PMM2, POLD1, POLG, POLR1C, POLR3A, POLR3B, POMC, PRL,
REN, SAMD9, SCP2, SHOX, SIL1, SLC10A7, SLC29A3, SOHLH1, SOX9, SRY, TAC3, TACR3, TWNK, VAMP7, WT1, WWOX, ZFPM2

Gene list: Primary hypogonadism
